Set: HEMATOPOIETIC STEM CELL
Species: Homo sapiens
Database: Enrichr library TISSUES Curated 2025
Set type: genes or proteins expressed in a tissue or cell type
Resource: https://tissues.jensenlab.org/Search

Genes (31):
- RAB4B (RAB4B, member RAS oncogene family)
- UBE2Z (ubiquitin conjugating enzyme E2 Z)
- CSNK1E (casein kinase 1 epsilon)
- RBM8A (RNA binding motif protein 8A)
- AUP1 (AUP1 lipid droplet regulating VLDL assembly factor)
- PLGRKT (plasminogen receptor with a C-terminal lysine)
- APOBEC3C (apolipoprotein B mRNA editing enzyme catalytic subunit 3C)
- TRMT11 (tRNA methyltransferase 11)
- DTWD1 (DTW motif tRNA-uridine aminocarboxypropyltransferase 1)
- CISD1 (CDGSH iron sulfur domain 1)
- PPCDC (phosphopantothenoylcysteine decarboxylase)
- MAGOHB (mago homolog B, exon junction complex subunit)
- ALG13 (ALG13 UDP-N-acetylglucosaminyltransferase subunit)
- NIF3L1 (NGG1 interacting factor 3 like 1)
- CPA6 (carboxypeptidase A6)
- APOBEC3G (apolipoprotein B mRNA editing enzyme catalytic subunit 3G)
- ADPRM (ADP-ribose/CDP-alcohol diphosphatase, manganese dependent)
- COMMD8 (COMM domain containing 8)
- PSMG2 (proteasome assembly chaperone 2)
- PSENEN (presenilin enhancer, gamma-secretase subunit)
- POGLUT1 (protein O-glucosyltransferase 1)
- RANGRF (RAN guanine nucleotide release factor)
- MRPS35 (mitochondrial ribosomal protein S35)
- CSNK1D (casein kinase 1 delta)
- LSM3 (LSM3 homolog, U6 small nuclear RNA and mRNA degradation associated)
- RSL24D1 (ribosomal L24 domain containing 1)
- VPS29 (VPS29 retromer complex component)
- VPS45 (vacuolar protein sorting 45 homolog)
- MRPS21 (mitochondrial ribosomal protein S21)
- DYNLRB1 (dynein light chain roadblock-type 1)
- DUSP22 (dual specificity phosphatase 22)
